negative regulation of formation of growth cone in injured axon
Rattus norvegicus, Gene Ontology annotations

Any process that stops, prevents or reduces the frequency, rate or extent of formation of growth cone in injured axon.

Identifier: GO:1905943
Synonyms: down regulation of formation of growth cone in injured axon; down-regulation of formation of growth cone in injured axon; downregulation of formation of growth cone in injured axon
Parent terms: is a negative regulation of sprouting of injured axon; is a regulation of formation of growth cone in injured axon
Regulates: negatively regulates formation of growth cone in injured axon
Aspect: biological process
Evidence codes: ISO sequence orthology

Genes annotated directly (1):
- Rtn4 (reticulon 4): acts upstream of or within, ISO
